Organism: Sus scrofa
Source: Gene Ontology annotations
Aspect: biological process
Evidence codes: IBA biological aspect of ancestor; IEA electronic annotation

Genes annotated directly (4):
- NAPA (NSF attachment protein alpha): involved in, IBA; IEA
- NAPB (NSF attachment protein beta): involved in, IBA; IEA
- SYNGR3 (synaptogyrin 3): involved in, IEA
- SYP (synaptophysin): involved in, IEA

GO term: regulation of synaptic vesicle priming
Any process that modulates the frequency, rate or extent of synaptic vesicle priming. Synaptic vesicle priming is the formation of SNARE-containing complexes, bringing synaptic vesicle membrane and plasma membranes into close proximity and thereby facilitating membrane fusion.
Identifier: GO:0010807
Parent terms: is a regulation of protein-containing complex assembly
Regulates: regulates synaptic vesicle priming
